# PMC9899888-DataSheet 1.csv--DN-Up

Organism: Homo sapiens
Source: Enrichr library Rummagene signatures
Set type: gene sets mined from supplementary tables of open-access papers
Resource: https://rummagene.com/

Labelled up (915):
SMARCA5, P2RY14, PTPRF, ZNF22, QPCT, LAMB1, PLEKHO1, MSL1, FZD6, SGPL1, PLPP2, NEU1, PGK1, LY75-CD302, AGR2, CCZ1, NMI, MED17, TFPI2, CCND2, LZTS1, NXN, CCL2, ARCN1, CHST15,
CAVIN1, TTC39A, MICA, HCAR3, DIRAS2, COL5A2, TTBK2, SLC35E2A, PUS7, NLRP3, RABL2B, CYB5R4, FJX1, PTEN, HABP2, RPS3, SLFN12, FADS3, TMSB4X, PAXIP1, TPR, CNOT8, NOTCH2, SPTLC2, GTF3C3,
OBI1, EAPP, RAB38, EED, DCK, ARPC2, MEX3C, CSNK1A1, SERPINH1, SAMHD1, MAP4K5, SLC1A4, MICALL2, RALY, CD9, KARS1, CASP8, TOP2A, SP140, EFNA4, XPNPEP1, PRKX, MTMR3, SFRP1, MAP4K4,
KRIT1, QTRT2, MKRN1, DNAJC10, SLC24A3, EFNB2, ANXA7, C1RL, LPCAT1, PUDP, RABGAP1L, MGAT2, PIGC, EPB41L2, SETD5, MYLIP, IKBKB, ALDH18A1, PTPMT1, CFHR2, CSGALNACT1, GALNT1, NFKBIE, DDX60, LAMP2,
EP400, OXR1, MALT1, LTF, RRN3, TSR1, APOBEC3B, MAP2K4, TRIP12, SRGN, R3HDM4, HNRNPA3, MMD, TBL1X, KDELR3, ALG9, PGD, DCN, NUCLEOLIN, KDM5B, PLK2, PEA15, BHLHE41, IL1R1, PAPPA2,
VLDLR, TASOR2, MYL12B, DENND2B, TMEFF1, GCNT3, FMO3, ANXA4, EXOSC8, NDC80, NLGN4Y, GNPTAB, PPIP5K1, DKK3, MNDA, PPT1, MID1, CAST, UPP1, UTP14C, MSH2, BTN2A1, WIPF1, COMT, CDC123,
CAND1, TXLNA, THYN1, CRLF3, IL13RA1, SWAP70, SLC4A5, ARHGAP26, PRCC, UBD, SUPT16H, IMPDH2, TUSC3, PEDS1, VOPP1, AXL, PF4, ZEB2, EIF4A3, ZCCHC24, FAM50A, RPS6KA2, DTL, MBTPS1, NR1D2,
TIMP1, WASF2, NCOA3, ECPAS, CKAP4, ETV1, PSMA4, EIF3J, BBX, NR2C1, CRIP1, DHCR24, PSMA1, MSH6, DPY19L1, S100A4, VIPAS39, SART3, TAP1, CALCOCO2, GDI2, ACSL4, MYL12A, TUBB, TBC1D2B,
MGAT4B, MCM6, ADAM17, M6PR, RBBP4, RAD51AP1, COL3A1, VIM, SNF8, HTATIP2, FLNA, ARAP2, DICER1, TLCD3A, KIF2A, GGNBP2, PNMA2, TMEM185B, SERPINF1, PRRC1, ENC1, NFIB, SMCHD1, PRKY, RTP4,
FBN1, GBP1, CSTF3, KLHL24, GSPT1, FCGR3A, OGFRL1, CXCL1, IP6K2, FN1, CDH11, INTS8, TMEM123, TANK, PROCR, SERPING1, KRT8, B2M, FLI1, SLC27A3, FLRT3, ATIC, ZNF429, GPR18, SKAP2,
CD24, TRIM38, GSPT2, RAPGEF6, RNPEP, CXCL6, RAB5B, ZCCHC10, COL8A2, ECT2, CLU, TRIM16, RESF1, ELAVL1, NID2, RPS6KC1, GPM6B, FCN1, CXCL3, ACTL6A, AAGAB, PDGFD, APAF1, ACKR4, TRAF3,
RGS4, BICD1, RUNX1T1, MKRN4P, ZNF208, BIRC3, IDO1, LAMA5, SSPN, GALNT7, PPL, ABI1, IQGAP1, GPC4, NR3C1, CEP350, PDIA3, SPDL1, ESYT1, CELF2, CXCL9, CPA3, IFT52, SMARCE1, IFITM2,
LMNB2, LY75, EIF3B, MYD88, NID1, FLOT2, GAB2, ATP2B4, CSNK2A1, RBM12, SMAD1, FLII, RPS6KA3, ENO1, DYRK2, SRPK2, MOXD1, SLAMF1, NAA15, SLC35E2B, HMGB3, TGFBR2, GOLGA3, TNFRSF11B, SACS,
B4GALT5, STK39, RFX5, ATF7IP, CYFIP1, NRBF2, FBXO5, EDNRA, ANXA3, RND3, COL4A1, SP110, SEL1L2, HSPA5, SPRY1, SAYSD1, TSPAN13, HMGXB4, FCER1A, MTCL1, PEDS1-UBE2V1, CLEC10A, PTPRN2, BRD7, ANXA5,
PIK3R3, BTN2A2, KANK2, PRRC2C, AP1S2, ELK3, SHTN1, SRP54, KDM5A, AHR, ADAM10, HELLS, TMPRSS4, ITGAV, RIGI, HSF2, IFI44, PGM3, GMDS, HLA-DQA1, SAMD4A, MEAK7, LDLRAP1, PAPSS1, DNAJC9,
CEP57, CD63, AZIN1, C1R, DCLK1, MPHOSPH8, SEC24C, ITGA2, TAF1A, CHD4, MAPKAPK5, QRICH1, WFDC2, ACTR3, PELO, SASH1, ADRB2, ZNF146, PAIP1, A2M, WARS1, POLR3C, TRAFD1, RPAP3, RTN3,
PRKD2, ADH1B, ARHGAP8, PRC1, SMAD2, FCGR3B, ACTG1, FNBP1, SSH1, ELMO2, GNB1, AHNAK, EFL1, PF4V1, KCTD5, LIMA1, LRRFIP1, SLFN12L, CPNE1, EVI5, STAT1, C1S, CRISPLD2, HCAR2, ACTN1,
TMEM45A, DOK5, METAP2, CACNB3, TRIM16L, MGP, HNRNPAB, P2RX4, HS2ST1, MPZL2, TUBA1C, ASCC3, FCN2, TRAM1, IER5, ADGRE5, URI1, ABHD2, LRIG1, KBTBD4, CD1D, ANXA2, PRDM10, NUP37, NCK1,
DERL1, IFI35, NASP, RECQL, AGA, FAS, TTF1, UTP14A, WNT2B, ACTR2, IRF2, ZNF532, LAMA4, ADGRG6, BUB3, FZD1, CSGALNACT2, AEBP1, SNW1, PDIA6, MCM3, TIMM17A, TNIK, COMP, SAE1,
HLA-DQA2, CTSK, AP2B1, PXDN, PRKRA, EDNRB, YEATS2, LAPTM4A, RFTN1, CD2, RWDD2A, PPP2R5C, TUBA1A, HSP90AB3P, TBCB, PRKD3, NUP93, HNRNPK, NBN, HARS2, PIAS1, TBL1Y, GTPBP4, DDOST, LAMC1,
ARHGAP29, CASP3, CAV2, AP2M1, ELF1, PIBF1, RBM5, ARSJ, RASSF2, GABRP, ADGRE2, GINS1, OAS1, MYO1D, PANX1, ACTR1A, GUCY1B1, ANXA2P2, SELL, PFKP, MORF4L1, SULF1, MSANTD3-TMEFF1, CAPN6, NUP155,
TRRAP, TGFB2, AKAP12, ADCY7, ATG12, PLSCR1, CKS1B, PSMB9, RNF34, CFLAR, GTF2E1, PSTPIP2, CAV1, DOCK10, VWA5A, SPATS2, SMYD2, PFN1, FANCF, RHOA, LAMA3, SDC3, NONO, DNMT1, GYG1,
BAZ1A, CSNK2A3, TTF2, INTS9, PIEZO1, CD44, BCL10, UTP25, DEPP1, U2AF1, MICB, TUBA1B, AREL1, LYPD1, YWHAB, UFD1, HIKESHI, PHTF1, DSE, NFE2L3, LPGAT1, BCLAF1, NRP1, SRP72, HPGDS,
HSP90AB1, CST6, ARHGEF6, PARP8, NSMAF, COL4A2, RPLP0, COL1A2, APMAP, ACTB, VCP, PSMC2, SCRN1, SLC2A10, RAB3GAP1, UBE2L6, P2RY13, BTN2A3P, CD81, SELENOT, PPIE, MARCKSL1, PARVA, TASOR, NMT2,
AIDA, TNPO3, DFFB, NDN, MSN, TSPAN1, PHF20, MICALL1, DHRS9, SEC11A, DYNC1H1, CAP1, PWP1, PLA2G4A, ARPC5, FSTL1, SETX, SSR1, SPAG1, PPP1R3C, ITM2C, FCHSD2, PTBP3, TRAF3IP2, NLGN4X,
PSD3, MX1, CDC7, ZNF148, PPIC, CDC20, APOL2, RAB31, TXNIP, ANXA1, ZNF99, PI4K2A, RNF130, AMMECR1, EIF3D, ZNF729, MAP3K7CL, COG5, RAB11A, PAK2, ITGB3, TINF2, SMC3, CDH6, SLCO3A1,
SCARF1, ZNF217, DUSP12, HEXB, WDR19, TRIL, USO1, C1QTNF3, FUT4, MYDGF, GORASP2, CEMIP2, ATM, PROM1, ZNF3, NECAP2, TAC1, SRSF4, IL33, DOCK9, HEATR1, TMEM35B, IFITM3, ADH1C, CXCL2,
LAMC2, LAT, LDLRAD4, CPSF6, COL6A2, NINJ2, STT3A, ZNF107, ZNF318, MNS1, AP2A2, ISG20, LYZ, TRIM34, PREP, TGM2, SKP2, NT5DC2, VCAN, RPA1, APOBEC3D, KLRB1, PSAP, TRIM27, MFAP1,
ZNF91, LASP1, SPOP, SLC35F2, TDO2, C2CD2, TMEM87A, AKR1B1, DPYSL2, EXT2, PDGFRA, REG1A, HGF, ALDH1A3, RB1, CDCP1, PALB2, AGPS, VTCN1, ALMS1, MTF2, RARRES1, GBP2, ZBTB1, WNT5A,
EXT1, MAN1B1, KMT2A, ILF3, TMEM248, IRF9, YWHAH, DLG5, SOCS5, APOL1, PHF2, RAI2, ILF2, APOBEC3H, RAN, PLP2, ASNS, EFEMP1, TKT, ATRX, LRRC42, NF2, MYOF, CCNB1, INTS7,
SKIC8, ME1, CASP5, BLVRA, CAPZA1, SP140L, SLPI, ENOX2, ADH1A, THBS1, CRELD2, CCL20, RTN1, PRSS23, CXCR6, ADAMTS5, PDLIM1, KLC1, HDAC9, MEF2C, ADCK2, FRZB, RCN1, SEC24D, NADK,
NDUFC2-KCTD14, IFI30, RAD17, INHBA, BICC1, NAA40, SERPINA3, CD59, CASP4, CCZ1B, CYLD, GBP3, CASP8AP2, PTP4A2, UBE2J1, POGLUT2, REG1B, TAGLN2, MTHFD2, EVL, IL15, DCTD, FRYL, PRKDC, KDELR2,
MX2, TPBG, SLC26A2, PYHIN1, IFI44L, RPLP0P6, THBS2, KIF11, NDUFC2, PJA1, EML1, XRCC5, HRH1, KRT7, NT5E, SRR, STK38, SMARCC1, PDIA4, MCM7, FNTA, TUG1, TJP1, FAIM, ORAI2,
TNFAIP8, FANCL, RECK, SLC25A37, CDC27, TMEM50A, CHN1, MACF1, EFHC1, CCN1, FZD7, BRD3, MAD2L1, CLNS1A, CFHR1, TMEM243, ZNF207, PPP2R3C, GAB4, CCR7, YLPM1, CCT5, MTREX, ELOVL6, RRN3P2,
XBP1, RABL2A, PIP4K2A, MYRF, SNAP25, OBSL1, TNFAIP6, TRAM2, IGFBP6, LHFPL6, ARNT, HOXA1, ARPC3, MANSC1, PCGF3, TSPAN3, APOBEC3G, KIAA0930, INPP1, KRT19, RBMS1, EIF4H, TM9SF2, ARL6IP5, JAK1,
ZNF623, LAPTM4B, GTF2E2, EZH2, SP100, CXCL5, SOX4, USP22, PYGL, POLE3, NUP85, SLC35G2, APOBEC3F, C1GALT1C1, NUP214, SERBP1, NOL12, WIPI1, TXNDC15, ZMAT3, MICAL1, FZD2, RPA2, RAE1, MAP7D3,
COL15A1, KIF20A, ZW10, LOXL1, HS3ST1, FAM110B, ACOT9, TLR3, CKAP2, GALNT2, XYLT1, EHD4, TNFRSF17, GUCY1A1, RAPGEF5

Study: PMC9899888
